establishment of cell polarity
Gallus gallus, Gene Ontology annotations

The specification and formation of anisotropic intracellular organization or cell growth patterns.

Identifier: GO:0030010
Synonyms: cell polarization
Parent terms: is a establishment or maintenance of cell polarity
Child terms with annotated genes: establishment of lymphocyte polarity (2); establishment of cell polarity involved in ameboidal cell migration (3); establishment of neuroblast polarity (2); establishment of spindle orientation (27); establishment of monopolar cell polarity (7); establishment of bipolar cell polarity (1); establishment of epithelial cell polarity (10)
Aspect: biological process
Evidence codes: IBA biological aspect of ancestor; IEA electronic annotation; ISS sequence or structural similarity

Genes annotated directly (3):
- PRICKLE1 (prickle planar cell polarity protein 1): involved in, IBA; IEA
- STK11 (serine/threonine kinase 11): involved in, IEA; IBA; ISS
- EPHB1 (EPH receptor B1): involved in, IEA; ISS

Genes annotated directly: involved in, IEA (6):
- CLASP2 (cytoplasmic linker associated protein 2)
- ALPK2 (alpha kinase 2)
- ARL14 (ADP ribosylation factor like GTPase 14)
- PHLDB2 (pleckstrin homology like domain family B member 2)
- RAB11FIP2 (RAB11 family interacting protein 2)
- CRB2 (crumbs 2, cell polarity complex component)

Genes annotated directly: involved in, IBA (9):
RHOQ, PRKCZ, RHOU, RHOV, PRKCI, PARD3B, SDCCAG8, RHOJ, CDC42

Further genes annotated to more specific terms (43):
GPSM2, PAFAH1B1, UBXN2B, ITGB1, SCRIB, AMOTL1, PKHD1, CCDC66, DCTN1, HDAC3, SKA3, NDEL1, FBF1, MAPRE1, NDC80, NSFL1C, FERMT1, LLGL1, NUMA1, SLC9A3R1, ANKFN1, LLGL2, FRMD4B, DOCK7, AMOTL2,
GJA1, MOS, NDE1, SPDL1, MYO9A, AMOT, CRTAM, CDK5RAP2, OPHN1, ANKFN1L, HTT, CENPA, ENKD1, MSN, RAB10, GPSM1, FRMD4A, SH3BP1
